Organism: Homo sapiens
Source: Harmonizome dataset GO Biological Process Annotations
Set type: biological process
Association: gene-biological process associations from curated gene annotations
Measurement: association by literature curation

Genes (1130):
TRIM13, WWTR1, PRDM6, HSF1, MEPCE, ZBTB18, NSD1, SEMA4D, ERCC1, CALCA, RBBP7, ARHGAP35, PURA, MAF, SUV39H2, TDG, HDAC3, NKRF, CDC73, GNAI2, IGBP1, PRAMEF16, CC2D1B, NR0B2, HINFP,
MYBBP1A, FOXP3, NOTCH2, ZNF675, NR1H4, PML, ZNF174, H1-5, ATRX, TINF2, FOXJ1, SATB1, ERCC4, COMMD7, NR2F1, TFDP2, DRD2, SMAD2, CAPN3, MSH6, HEY1, NFATC2, SOX9, CBFA2T2, GLIS2,
RELB, DEDD, TRIM28, MAD2L2, LMO1, DLX1, MED1, SOX2, NFKB1, TDP2, CTNNBIP1, IRF7, HES3, GALR2, CIPC, EZH1, NFIX, POU4F2, PPM1F, GLI2, GAS6, ID3, SIRT7, IFI16, MXD3,
YWHAQ, TGIF1, SPDEF, CREBBP, SFPQ, USP47, MYC, PRMT2, RSF1, ATF7IP, DEDD2, ESRRA, SOX17, ZNF639, TXN, PID1, MDFI, SMARCA4, CDKN2A, BAZ2A, DCAF1, REST, DUSP22, ZKSCAN3, GZMA,
MUC1, BTAF1, EED, ZMYND8, MPHOSPH8, LEF1, NIF3L1, SRSF2, NACC2, TAF1D, ID2, RPS6KA5, CELF4, PRAMEF17, MEN1, PCGF2, NKX3-1, CDK5, BRMS1, NEIL1, NKX2-5, CDC6, NPPC, SALL2, HUS1,
RIOX1, MTA3, NEDD4L, NPAS1, PAX9, SREBF1, ZNHIT1, SETDB1, RB1, CHEK1, FCN3, ZHX2, SSX1, ZFPM1, NDUFA13, TSPYL2, ZFP36, POU4F1, MLXIPL, SMARCC2, CREB1, ESR2, ADIPOQ, EID2, STAT6,
PPARG, BMP2, ZBTB32, NR1I3, HESX1, RCOR2, ZBTB42, TNFSF4, GATA6, NKAP, DICER1, NCOA2, YBX3, PRDM5, NFE2L3, HCFC1, SMO, IRF1, NR0B1, SMYD2, RUNX1T1, HRH3, MSC, RPS13, CCDC85B,
CTR9, FOXF2, NKX6-2, NKX6-1, DAB2IP, OTUD7B, ZGLP1, FOXL2, DLX4, TAL1, ARID5A, PRAMEF15, AURKB, SUFU, UBE2I, KLF10, SECISBP2, YBX1, HIVEP1, TLE4, ZMYND15, INPP5K, MSX2, BMAL1, SIM2,
NFX1, POU1F1, ELK3, SPI1, KAT6B, HELT, GTPBP4, NFXL1, BASP1, CCND1, FBXW11, ETV3, ILF3, RNF168, PFDN5, GMNN, ZNF350, FOXC2, EGLN1, LHX1, GPR87, LHX9, TRIM29, UBB, RNF20,
JAZF1, TAF1C, KHDRBS1, TCF7L2, ACVRL1, TSG101, NR2E3, HCRT, SF1, EDN1, HDAC7, ZNF253, IKZF4, RPS27A, PRKCA, ZFP57, APEX1, FOXP4, FEZF1, MAF1, RBBP8, DRD4, MBD3, HMGB2, SMYD1,
DAP, GLIS1, CGGBP1, NODAL, SSTR4, ELK4, HSPA8, MBD2, EIF4A2, OVOL1, PTH, MAPK15, RASD1, ZNF540, PSPC1, FLNA, OLIG2, WNT5A, BCLAF1, SIN3B, GLI3, CREM, MDM4, SLIRP, MID2,
PER2, DMRT1, ZNF536, PPARD, TRIP12, DR1, PCGF6, SHOX2, FNIP2, TCF21, INSM1, GABBR1, SP100, TAF7, USP9X, SFRP1, FOXN3, PAX2, FOXE1, CBX1, PALM, FOXA2, HDGF, ZNF136, ZBTB38,
FABP4, NEDD4, RBM42, TBP, ELANE, XRCC5, RIPPLY3, CBX2, ANKRD2, SRC, UBR2, BCL6, PKIA, TARDBP, NEUROD2, DRAP1, SMARCE1, LIMD1, RLIM, E2F1, RRP8, PPIF, BIRC5, ZHX1, NHERF4,
BRD7, UBC, NKX2-1, ASXL1, MEF2C, HMGB1, TFAP2B, PSMD10, TAF1A, MTA1, CBX8, CUX1, HDAC1, AEBP1, ZNF431, ZNF423, RPS3, APOBEC3H, SFRP2, HOXD9, SOX6, ZNF345, DDIT3, TERF1, ARID4A,
PER3, SCRT2, HDAC9, HNRNPAB, CAV1, HRH4, STAT3, GATA1, WWP2, ISL1, DAXX, SRSF6, ATR, PRAME, CRYM, WWC3, TXNIP, N4BP2L2, TCP10L, ORC2, BCL11A, PRAMEF6, BTRC, EFNA1, PLCB1,
LGR4, EDNRB, NIPBL, TP53, RFX5, TBXT, HELLS, TRIM22, GSC, GFI1B, MOSPD1, CEBPB, PRAMEF2, TFAP4, STRAP, MAEL, HOXC6, JDP2, TCEAL7, SIRT4, BARX2, NR1H3, TPR, DACH1, RTF1,
GATAD2A, FHL2, IRF2BPL, GFI1, AKAP6, PRDM1, L3MBTL1, AHRR, MLH1, SCGB1A1, CITED2, XRCC6, RFX3, TFAP2C, SIX5, TBX15, TRPS1, RNF40, SREBF2, BAHD1, CITED1, CBX3, MSH2, POLQ, UHRF1,
NAB2, ATP5IF1, E2F6, MTDH, TRIM31, IL4, ATN1, E2F7, BACH1, HCFC2, ZIC2, CCL5, NRARP, PURB, CELA1, ZNF189, MRE11, SOX8, TGFB1, HES2, ZNF12, VAX1, THRA, TBL1Y, SRSF7,
E2F8, EDNRA, KCNIP3, FST, SFMBT1, PRDM16, AKIRIN2, SIAH2, XCL1, ZFHX3, RING1, RBL1, AEBP2, LCOR, DKK1, HMBOX1, CIC, SBNO2, STAT1, UBE2D3, FBXW7, CBX4, HAT1, SUV39H1, ID4,
TRIM14, GRM8, ZRANB3, RITA1, PHF12, SALL1, MECOM, EP300, MAGEA1, FASLG, SOX15, NBAS, TCF25, TERF2IP, UIMC1, HIF1AN, STAG2, SET, WWC2, TCF3, TBX22, CIRSR, DDX54, CRY2, CD38,
NPR3, VLDLR, PHB2, SIRT1, TLE2, TBL1X, ERF, NSD2, COPS2, MSH3, ZEB1, KLF4, GPS2, NAB1, ERN2, MACROH2A1, TNRC18, KDM5C, PPARA, NFIA, ELF3, ZNF148, JARID2, SOX10, SUZ12,
ATP8B1, GALR3, PRDM13, ZNF366, MAPK7, NDFIP1, KCTD1, HHEX, RIPPLY1, TTF1, HNRNPA2B1, KDM5B, MXD4, LOXL2, KDM2B, PAX5, HOXC8, IFNL1, BMP7, NUDT16, SIN3A, LRP8, NELFB, HIC2, JUN,
SRSF10, MSX1, ZHX3, DUSP1, FOXK1, ESX1, TCF7L1, CBY1, SIX3, MXI1, PAX6, DACT1, ARX, EGR1, ZNF8, MT3, CDX2, NCOR1, SKIL, GREM1, HIPK2, GCFC2, PSEN1, NR1D1, EAPP,
RARG, SHQ1, ZNF488, USP3, NEUROG3, ENO1, RELA, UBA52, SALL4, BEND6, SMARCA2, TP73, RBMX, BRCA2, PRICKLE1, BCDIN3D, ZNF268, TAF3, BPTF, ANKRD33, PTCH1, BLM, NANOG, TONSL, ZSCAN10,
PDGFB, E4F1, MTA2, PDX1, MAP2K5, U2AF2, MEF2A, RECQL5, FOXO1, DLX2, VEGFA, SRSF9, MAP3K10, TAF9B, CENPF, PRAMEF22, ZNF746, GABPA, OSR2, RYBP, TFCP2L1, TRIB3, SFSWAP, ID1, SRSF12,
DNMT3L, MDM2, NR2C1, NFIC, SOX5, FGFR3, YWHAB, BHLHE40, CEBPA, NKX3-2, BHLHE22, PIF1, DDX20, POU3F3, FOXP1, IFI27, SNX6, DOT1L, TLE1, SIX4, SMAD4, TBX2, AHR, PTBP1, SMAD3,
PRMT5, PAWR, PAX3, SOX3, TRIM62, SIX1, BACH2, ZC3H8, REL, DEAF1, LIG3, KLF12, MBD1, MYOCD, ALX1, THOC1, RBM15B, USP2, WWC1, EN1, CUX2, NACC1, POU2F3, CERS1, SNAI2,
PAX4, SOX18, HDAC4, SP3, TP63, ZNF157, ARID1A, FZD1, ATF5, HMGA1, ZNF93, PINX1, NSD3, RCOR1, NOSTRIN, HMX1, NRG1, MNT, POU2F1, TNF, YAP1, CDAN1, PAXBP1, URI1, CBX6,
ATXN1L, SHH, YEATS2, PRMT6, MTERF3, HDGFL1, SKOR1, SUMO1, TBPL2, FOXH1, HSF4, BMP4, FOXM1, HIRA, MECP2, ZNF217, HOMEZ, ZNF254, ACD, SNCA, TIPIN, HMG20A, TRIM24, ZEB2, TSC22D3,
MDFIC, CRY1, PPARGC1B, CTCF, WT1, CC2D1A, ASXL2, RBPJ, GNAI3, MEIS2, TRIM27, MESP1, SNW1, TRIM37, HEY2, PABPC1, NPAT, SMAD7, KAT5, KAT6A, TBX6, GABBR2, PROP1, TIMELESS, RAD18,
FOXG1, EHMT1, FOXS1, HOPX, RARA, DHX34, GATA2, TCERG1, DDX5, EHMT2, CBX5, HDAC10, WNT10B, ZBTB20, LRPPRC, TBX18, TRIM21, RIOX2, ZFPM2, CD36, CDKN1B, SCAI, VHL, MAGED1, UBP1,
ANKRD1, DNAJB5, RFC1, HAND1, PAF1, ASCL1, BATF3, SAMD11, CNOT2, MLX, TBX20, BRMS1L, PLK3, CCL3, FOXD1, NR2F2, ZNF24, SORBS3, ZNF263, RUNX3, PTPRK, ZNF425, TRIM11, SCRT1, TFAP2A,
SIRT2, ETV7, SOX7, PLK1, THAP7, PATZ1, DPPA3, PDS5A, TBL1XR1, KANK2, ZBTB1, PRDM8, NOG, SAP30, RAMP3, SKI, RXRA, NONO, MTF2, OPRM1, APLP1, OVOL2, RAD17, LPIN1, PPM1A,
NRIP2, NELFE, CHCHD3, RNPS1, SNAI1, RNF2, CCNT1, ING4, NR2F6, TMBIM6, WNT11, DNMT1, ZMYND11, PARP1, FGFR1, YLPM1, RARB, MED25, LTB4R2, HTR1B, DAB2, PSMC3, HDAC5, ZNF593, NCK1,
MXD1, DNAJC15, HNF1B, ZBTB33, ASCL2, CTBP1, TWIST2, DKK3, TRIM32, JUND, ZBTB14, IRF2, ZBTB7A, NR1I2, SAP18, BCL7A, HOXB3, ZNF282, KMT2D, HBZ, BMPR2, SUDS3, TAGLN3, PIAS4, GRM3,
EOMES, GATA3, HDAC6, FOXD3, LDB1, CDYL, MYF6, PHB1, TSC22D4, CIART, DLL4, ETV6, CDKN1C, PTBP2, RNF169, CREBZF, ZNF219, CDA, PROX1, ZNF274, SCX, SMC1A, PBXIP1, S100A1, CALR,
FOXO3, PIAS1, HES1, FOXF1, NELFA, YY1, ZNF496, ADRA2A, KAT8, BCL3, APOBEC3G, IFITM3, TFEC, SIRT5, PRAMEF1, NRIP1, PEX14, DUSP26, BRCA1, RUNX2, CREG1, PDCD4, OTUB1, BHLHE41, SATB2,
CCR2, HOXA7, FZD8, CBFA2T3, PLRG1, PER1, TNP1, ZBED6, LEFTY1, FERD3L, CASP8AP2, GJA1, HMGA2, HTR1E, CHEK2, SKOR2, MITF, NR1D2, DNAJC2, SOX14, FOSB, PKIG, NR1H2, MYB, HES5,
DNAJC17, SOX11, ZNF281, DNAJA3, ARID5B, GRM7, BAG4, JUNB, TRAF7, ZNF205, THRB, TRAF6, CIITA, GALR1, PSMC5, VPS72, MACROH2A2, DRD3, ZNF85, HOXD8, ZP3, NOTCH1, PA2G4, ZNF703, TNFRSF4,
EPC1, C1QBP, ZNF382, PHF14, FGFR2, TERT, ZNF91, FNIP1, LRRFIP1, TCEAL1, TGFB3, GDF2, KLF5, NFATC4, PDE2A, OLIG3, SUPT4H1, HSBP1, LANCL2, BCL6B, STRN3, NFKB2, HOXB4, ETS2, WTIP,
ZGPAT, CBX7, VDR, PRRX1, ZFP90, MYPOP, TOB1, HDAC2, KMT5A, DMAP1, RREB1, MKX, PRDX5, HES7, DFFA, AXIN1, WWP1, CTBP2, LEP, OSR1, CDK5R1, UBR5, TRIM8, LOXL3, ENPP7,
KLF11, RPS14, YAF2, S100A11, SMARCA5, GPER1, PTBP3, NR2E1, CTNNB1, NF2, CHD8, IFNG, TRIM33, IRF8, CHMP1A, NR6A1, IRF3, ATXN1, SPEN, SAP130, DMBX1, RNF8, RBFOX2, WDTC1, HIC1,
SMURF2, LMCD1, XPO1, ZBTB4, NPY2R, TERF2, WAPL, FEZF2, ZNF202, FOXA1, TSHZ3, CNOT1, SMC3, FOXP2, SETDB2, HOXA2, ZBTB16, PPP1R13L, GSK3A, IFNA2, TAF1B, NFIL3, HBE1, CLOCK, ATF3,
UBE2D1, HR, FLCN, GCLC, CPEB3, IKZF1, DNMT3B, BCOR, EZH2, MZF1, RBM15, LIMS1, P2RY13, GZF1, TWIST1, NCOR2, APOBEC3F, WNT4, PPID, TLE5, VAX2, SLA2, FGF9, SCMH1, TBX3,
ZC3H14, KDM1A, GLIS3, HEXIM1, UXT, GRM2, ZNF256, CDX4, HEYL, POT1, C1D, NOC2L, DNMT3A, EREG, KDM4A, BARD1, DEPDC1, HDAC8, SUPT5H, MLIP, EID1, FEV, AJUBA, SRSF4, NELFCD,
PARPBP, HEXIM2, CDK9, PEX2, ZNF224

Set: negative regulation of nucleobase-containing compound metabolic process
Any cellular process that stops, prevents, or reduces the frequency, rate or extent of the chemical reactions and pathways involving nucleobases, nucleosides, nucleotides and nucleic acids. (Gene Ontology, GO_0045934)
Link: http://amigo.geneontology.org/amigo/term/GO:0045934
